# TCTE1

Organism: Homo sapiens
Source: miEAA, miRTarBase mature

microRNAs (18):
- hsa-miR-1228-3p
- hsa-miR-1284
- hsa-miR-329-3p
- hsa-miR-342-3p
- hsa-miR-362-3p
- hsa-miR-3650
- hsa-miR-3941
- hsa-miR-4455
- hsa-miR-4474-3p
- hsa-miR-4699-5p
- hsa-miR-4709-3p
- hsa-miR-4789-5p
- hsa-miR-574-5p
- hsa-miR-603
- hsa-miR-6804-5p
- hsa-miR-6865-3p
- hsa-miR-6867-5p
- hsa-miR-8485
